# ALCOHOLIC CHRONIC PANCREATITIS

Organism: Homo sapiens
Source: Enrichr library GWAS Catalog 2025
Set type: genes mapped to variants associated with a trait
Resource: https://www.ebi.ac.uk/gwas

Genes (70):
- AGMAT (agmatinase (putative))
- ANGPT2 (angiopoietin 2)
- ANKK1 (ankyrin repeat and kinase domain containing 1)
- ARL15 (ARF like GTPase 15)
- BCAR1 (BCAR1 scaffold protein, Cas family member)
- CASP9 (caspase 9)
- CELA2A (chymotrypsin like elastase 2A)
- CELA2B (chymotrypsin like elastase 2B)
- CFDP1 (chromatin remodeling protein CFDP1)
- CHCHD6 (coiled-coil-helix-coiled-coil-helix domain containing 6)
- CLDN2 (claudin 2)
- CTRB1 (chymotrypsinogen B1)
- CTRB2 (chymotrypsinogen B2)
- CTRC (chymotrypsin C)
- CYP2J2 (cytochrome P450 family 2 subfamily J member 2)
- DDI2 (DDI proteasomal shuttling factor 2)
- DENND10 (DENN domain containing 10)
- DNAAF6 (dynein axonemal assembly factor 6)
- DNAJC16 (DnaJ heat shock protein family (Hsp40) member C16)
- DRD2 (dopamine receptor D2)
- EFHD2 (EF-hand domain family member D2)
- EIF3A (eukaryotic translation initiation factor 3 subunit A)
- EPHB6 (EPH receptor B6)
- FAM180A (family with sequence similarity 180 member A)
- FBLIM1 (filamin binding LIM protein 1)
- FHAD1 (forkhead associated phosphopeptide binding domain 1)
- FREM1 (FRAS1 related extracellular matrix 1)
- HES1 (hes family bHLH transcription factor 1)
- HOOK1 (hook microtubule tethering protein 1)
- ID2 (inhibitor of DNA binding 2)
- JAKMIP2 (janus kinase and microtubule interacting protein 2)
- JAZF1 (JAZF zinc finger 1)
- KCNJ3 (potassium inwardly rectifying channel subfamily J member 3)
- KEL (Kell metallo-endopeptidase (Kell blood group))
- KIDINS220 (kinase D interacting substrate 220)
- MBOAT2 (membrane bound glycerophospholipid O-acyltransferase 2)
- MCPH1 (microcephalin 1)
- MORC4 (MORC family CW-type zinc finger 4)
- MTPN (myotrophin)
- NANOS1 (nanos C2HC-type zinc finger 1)
- NFIB (nuclear factor I B)
- NPAS3 (neuronal PAS domain protein 3)
- NUP62CL (nucleoporin 62 C-terminal like)
- OPA1 (OPA1 mitochondrial dynamin like GTPase)
- OR9A2 (olfactory receptor family 9 subfamily A member 2)
- PLEKHM2 (pleckstrin homology and RUN domain containing M2)
- PLXNA1 (plexin A1)
- PRDX3 (peroxiredoxin 3)
- PRR23E (PRR23 family member E)
- PRSS1 (serine protease 1)
- RADX (RPA1 related single stranded DNA binding protein, X-linked)
- RIPPLY1 (ripply transcriptional repressor 1)
- RNF128 (ring finger protein 128)
- SCGB3A2 (secretoglobin family 3A member 2)
- SCP2D1 (SCP2 sterol binding domain containing 1)
- SFXN4 (sideroflexin 4)
- SLC13A4 (solute carrier family 13 member 4)
- SLC25A34 (solute carrier family 25 member 34)
- SOFU1 (sperm-oocyte fusion factor 1)
- SPINK1 (serine peptidase inhibitor Kazal type 1)
- TAX1BP1 (Tax1 binding protein 1)
- TBC1D8B (TBC1 domain family member 8B)
- TLE3 (TLE family member 3, transcriptional corepressor)
- TMEM82 (transmembrane protein 82)
- TRABD2B (TraB domain containing 2B)
- TRPV5 (transient receptor potential cation channel subfamily V member 5)
- TRPV6 (transient receptor potential cation channel subfamily V member 6)
- TTC12 (tetratricopeptide repeat domain 12)
- TTC39B (tetratricopeptide repeat domain 39B)
- ZFP1 (ZFP1 zinc finger protein)
